Transcription factor: Bmi1 (Bmi1 proto-oncogene, polycomb ring finger)
Organism: Mus musculus
Source: TFLink, small- and large-scale evidence

Targets (1545):
1700019A02Rik 2310009B15Rik 2410137M14Rik 4930447C04Rik 4933414I15Rik 8030441M13Rik 9230109A22Rik A230052G05Rik A530084C06Rik A830031A19Rik Aaas Aasdh Abca13 Abca16 Abca4 Abca6 Abcb1a Abcc3 Abcc9 Abcg8 Abhd13 Abhd6 Acaca Acadsb Acan
Acbd6 Acin1 Acot4 Acp3 Adam22 Adam34l Adam7 Adamts2 Adamts6 Adamts8 Adcy8 Adcyap1 Adgra2 Adgrg6 Adgrl3 Adra1a Adra1b Afdn Agap1 Agbl4 Ahsa2 Akap13 Akap7 Aldh1a3 Alg11
Alox15 Alx1 Alx3 Amd2 Amer2 Ammecr1 Amz1 Ang Angptl1 Angptl4 Ank1 Ankrd1 Ankrd24 Ankrd33b Ankrd34b Ankrd60 Ankrd63 Anks1b Anp32a Anxa2r2 Aox4 Ap1s1 Ap1s2 Apbb1ip Apoo
Aqp9 Arhgap18 Arhgef1 Arhgef15 Arhgef2 Arid3b Arid3c Arih1 Arpp21 Arsg Art3 Arx As3mt Asb3 Ascl4 Asns Asph Astn1 Atcay Atf3 Atf6 Atoh1 Atp5mc2 Atp6v1c2 Atp7b
Atrx Atxn7l1 Auts2 Avpr1a Azi2 B3galnt1 B3galt1 B3gat2 B3gnt5 B3gnt7 B4galnt2 B4galt4 Bag2 Bahcc1 Bambi Barhl1 Barhl2 Barx1 Barx2 Bbs4 Bcan Bcar3 Bcat1 Bcl11b Bcl2
Bclaf1 Bdp1 Bhlhe22 Bhlhe41 Bmal1 Bmi1 Bmp7 Bmper Bnc1 Brca2 Brinp3 Bub3 C1ql2 C1qtnf4 C2cd4a C3ar1 C9 Ca10 Ca14 Ca3 Cables1 Cabp1 Cacna1d Cacna1e Cacnb2
Calcb Cald1 Carhsp1 Cass4 Cav1 Cbln1 Cbln2 Cbr4 Cc2d1b Ccdc141 Ccdc169 Ccdc30 Ccdc38 Ccn1 Ccna1 Ccnh Ccnl1 Ccno Ccr9 Cd151 Cd1d1 Cd1d2 Cd200 Cd209e Cd47
Cdc14b Cdc25c Cdc42bpa Cdh10 Cdh11 Cdh12 Cdh13 Cdh6 Cdk1 Cdk12 Cdk8 Cdkn1a Cdkn2a Cdkn2c Cdkn2d Cdx2 Ceacam9 Celf2 Celf4 Cenpv Cep135 Cep162 Cep95 Cerkl Cfap52
Cfap65 Cgas Chchd7 Chd4 Chn1 Chn2 Chrm2 Chst2 Chst9 Chsy1 Cic Cited1 Ciz1 Cldn3 Cldn7 Clic5 Clrn1 Clvs2 Cnih4 Cnnm4 Cnpy1 Cntn3 Cntn4 Cobl Coch
Cog3 Col19a1 Col4a1 Col4a3 Col4a4 Commd3 Coq9 Coro6 Cpe Cpeb3 Cped1 Cpne2 Cpne8 Cracd Crem Cripto Crmp1 Cry1 Csmd1 Csmd2 Csmd3 Csnk2a2ip Csrnp3 Ctbp2 Ctnna3
Cttn Cttnbp2 Ctxnd1 Cxxc4 Cyp2j13 Cyp2s1 Cyp4f14 Cypt4 D430041D05Rik D630045J12Rik Dab2 Dbpht2 Dcc Dchs1 Dclk2 Ddah1 Ddr2 Ddx59 Degs2 Depdc1a Dgki Dhcr7 Dhrs3 Dhx16 Dhx36
Dkk1 Dkkl1 Dlat Dlg2 Dlg4 Dlgap2 Dlk1 Dll4 Dlx1 Dlx2 Dlx3 Dlx5 Dmrt2 Dmrt3 Dnaaf1 Dnajc6 Dnmt3l Dock10 Dock3 Dock7 Dock8 Dok6 Dop1a Dpf3 Dpp10
Dpy19l4 Drgx Dsc3 Dspp Dstn Dusp7 E030030I06Rik E2f1 E2f4 E4f1 Eapp Ebf1 Ebf2 Ebf3 Ece2 Ecel1 Eci3 Edil3 Ednrb Eef1akmt4 Eef1d Eef2k Egfem1 Egfr Egr2
Egr3 Elapor1 Elavl3 Elfn2 Elk3 Elovl5 Emx1 Emx2 En1 Enkur Eno4 Enpp1 Entpd1 Entrep1 Eomes Epb41l2 Epc2 Epdr1 Epha10 Epha3 Eras Erg Erich5 Ermp1 Esam
Esd Esp4 Esr1 Esr2 Esrp1 Esrrg Esx1 Etl4 Etv1 Etv2 Evi5 Evx1 Evx2 Ewsr1 Exoc3l Exoc5 Exph5 Eya1 Eya4 Ezh1 Fah Fam110c Fam131a Fam169a Fam169b
Fam171b Fam89a Fam90a1b Far1 Farsb Fastk Fat4 Fblim1 Fbll1 Fbln5 Fbn1 Fbp1 Fbxo30 Fbxo44 Fchsd1 Fermt1 Fev Fgf13 Fgf14 Fgf4 Fgf5 Fgf9 Fgfbp3 Fgfr1 Fgfr2
Fgfr3 Fitm2 Fkbp9 Flrt3 Flt4 Fndc11 Fndc3c1 Folr1 Foxa1 Foxa2 Foxa3 Foxb2 Foxc1 Foxc2 Foxd1 Foxd2 Foxf1 Foxf2 Foxg1 Foxi3 Foxl1 Foxl2 Foxn4 Foxp1 Frat1
Frem3 Frmd4a Frzb Fut9 Fyn Fzd6 Fzd7 Gabra1 Gabra2 Gabrb2 Gad1 Gad2 Galnt10 Galnt17 Galnt7 Galr2 Ganc Gas2l2 Gask1a Gata2 Gata3 Gata3os Gata3un Gata4 Gata6
Gatm Gbx2 Gch1 Gchfr Gckr Gclm Gcn1 Gcnt2 Gdnf Get4 Gfra1 Gfra2 Gfra3 Gin1 Gipc2 Gja3 Gja5 Gjc1 Gk Glcci1 Glud1 Gm10447 Gm10645 Gm10715 Gm10717
Gm10719 Gm10720 Gm10722 Gm10837 Gm11168 Gm13274 Gm13283 Gm14862 Gm17535 Gm17728 Gm21738 Gm2174 Gm266 Gm26602 Gm28230 Gm28308 Gm37388 Gm43517 Gm5627 Gm8369 Gm9945 Gm9955 Gm9996 Gnas Gphr
Gpr12 Gpr149 Gpr15lg Gpr50 Gpr68 Gpr85 Grb10 Greb1 Greb1l Grid2 Grik2 Grin2a Grip1 Gripap1 Grm1 Grm6 Grtp1 Gsap Gsc2 Gscdt Gsg1l2 Gsta3 Gstt2 Gsx1 Gsx2
Gtf2i Gucd1 Gulp1 Gyg1 H2-Q6 H2-T5 H2ac25 H60b Hand1 Hand2 Has2 Hebp1 Hecw2 Helt Herc3 Hes1 Hes3 Hexa Hey2 Hhex Hilpda Hivep3 Hlf Hlx Hmga2
Hmgb1 Hmgxb3 Hmx1 Hmx2 Hmx3 Hnf1b Hnrnpll Hnrnpu Homer1 Hoxa10 Hoxa11 Hoxa3 Hoxa7 Hoxa9 Hoxb13 Hoxb2 Hoxb4 Hoxb5 Hoxb6 Hoxb7 Hoxb8 Hoxc10 Hoxc11 Hoxc12 Hoxc5
Hoxc6 Hoxc8 Hoxc9 Hoxd12 Hoxd13 Hoxd3 Hoxd4 Hoxd8 Hoxd9 Hpcal4 Hpgd Hras Hs3st3a1 Hs3st3b1 Hs3st5 Htr1b Htr7 Htra3 Htra4 Hunk Hyls1 Ica1l Id2 Iffo1 Ifnlr1
Igf1 Igf2 Igf2bp1 Igf2bp3 Ighv1-43 Igkj2 Igkj3 Igkj4 Igsf11 Ihh Ikzf1 Ikzf3 Il12rb2 Il17rc Il27ra Immt Ina Ino80 Inpp1 Inpp5d Insrr Ipo11 Irag1 Irf2bpl Irf8
Irs4 Irx2 Irx6 Isl1 Isl2 Islr2 Itga9 Itgb1 Itgb2l Itih3 Izumo1 Jakmip3 Jam2 Jph1 Jph4 Kat14 Kazald1 Kbtbd11 Kcna1 Kcna4 Kcnc2 Kcnh3 Kcnh4 Kcnip4 Kcnj10
Kcnj16 Kcnj4 Kcnj8 Kcnk6 Kcnma1 Kcnmb4 Kcnq4 Kcnq5 Kcns3 Kcnt2 Kctd1 Kctd16 Kctd8 Kif13b Kif14 Kif5c Kirrel2 Kirrel3 Klf14 Klhdc4 Klhl14 Klhl5 Klkb1 Klrk1 Kpna1
Krit1 L1td1 Lactb2 Lad1 Lamc2 Lamp5 Lamtor5 Lats2 Lbx1 Lbx2 Lclat1 Lcp1 Ldb2 Ldha Lef1 Lemd1 Leng9 Lep Lgi1 Lhx1 Lhx2 Lhx3 Lhx4 Lhx6 Lhx8
Lhx9 Lig4 Limch1 Lims1 Lin28b Lingo4 Lmo2 Lmo3 Lmx1a Lonrf2 Loxl1 Lpl Lrba Lrfn5 Lrmda Lrp1b Lrrc2 Lrrc3c Lrrc56 Lrrc63 Lrrc66 Lrrc7 Lrrc9 Lrriq1 Lrrk2
Lrrtm1 Lrrtm3 Lrrtm4 Lsamp Lsm2 Lsp1 Lss Ltb4r1 Ltk Lysmd2 Lysmd3 Mab21l1 Mab21l2 Macroh2a2 Maf Magel2 Magi2 Magohb Mal Man1a2 Mansc1 Map3k20 Map3k21 Map3k5 Map6
Map6d1 Mapk1ip1 Mapk4 Mapre3 Marchf1 Mast1 Mast4 Matk Mbd5 Mc4r Mcf2l Mcub Mdga1 Mdk Me1 Mecom Med14 Mef2c Megf8 Meioc Meis1 Meis2 Men1 Meox2 Mepce
Mest Mettl17 Mgarp Mgst3 Mia2 Mid1 Mif4gd Minar1 Misp Mitf Mkx Mlkl Mllt10 Mllt3 Mmp14 Mmp16 Mmp25 Mmp9 Mms19 Mob4 Morf4l1 Mpc1 Mppe1 Mpped2 Mptx1
Mpz Mpzl1 Mras Mreg Mrpl9 Ms4a12 Msi1 Msrb3 Msx1 Msx2 Mt-Cyb Mtcl3 Mtco2 Mterf3 Mtfr1l Mtmr14 Mtmr7 Mtnd5 Mtnd6 Mtx1 Muc17 Myb Myc Mycbp Myg1
Myo5c Naa20 Naa35 Nabp1 Nanog Nans Nap1l1 Nasp Nav2 Nav3 Nbea Nbeal1 Nbl1 Ncald Ncam2 Ncoa1 Ncoa2 Ndnf Ndst3 Nebl Nefl Nek5 Nell1 Neto1 Neu2
Neurod1 Neurod2 Nexn Nfasc Nfia Nfkb1 Nfs1 Nhlrc3 Nipa1 Nisch Nkain2 Nkapl Nkd1 Nkx1-1 Nkx1-2 Nkx2-1 Nkx2-2 Nkx2-3 Nkx2-4 Nkx2-5 Nkx2-6 Nkx2-9 Nkx3-2 Nkx6-2 Nlgn1
Nobox Nol4 Nostrin Nova1 Npas2 Npbwr1 Npdc1 Nploc4 Npr2 Nptx1 Npy Npy5r Nr1h4 Nr2e1 Nr2f1 Nr2f2 Nr2f6 Nr3c2 Nr4a2 Nr4a3 Nr5a1 Nr5a2 Nrg1 Nrg4 Nrip1
Nrn1 Nrxn1 Nsg2 Nsmaf Nt5e Ntf3 Ntn4 Ntng1 Ntrk3 Nuak2 Nucb1 Nudt16 Nudt19 Nup160 Nup35 Nup42 Oas1c Oasl1 Ocln Olfm1 Olfm5 Olig2 Olig3 Onecut1 Onecut2
Onecut3 Ooep Opcml Or10a4 Or1e23 Or1j10 Or1j21 Or2y1 Or51a10 Or51b4 Or51f1e Or51k7 Or5w16 Or6z3 Or8b44 Or8g55 Or9g20 Orai3 Osr1 Osr2 Ostm1 Otos Otp Otx1 Ovol2
P3h1 Pabpc1l Pacsin3 Palld Pals2 Pam Papolb Pappa Paqr9 Pard3 Parp12 Pate2 Pax1 Pax2 Pax3 Pax5 Pax6 Pax7 Pax9 Pbdc1 Pcdh1 Pcdh10 Pcdh15 Pcdh7 Pcdh8
Pcdh9 Pcdha10 Pcdha11 Pcdha2 Pcdha4 Pcdha8 Pcdha9 Pcdhga10 Pcdhga8 Pcdhgc3 Pcolce2 Pcsk5 Pcsk6 Pde1a Pde4d Pde4dip Pde6g Pde7b Pde8a Pde8b Pdgfd Pdgfra Pdlim3 Pdpk1 Pdrg1
Pdx1 Pfdn4 Pfkp Pgap6 Pgd Pgpep1l Pgs1 Phactr1 Phactr2 Phf19 Phip Phkg1 Phospho1 Phox2b Phyhip Pi4k2b Picalm Pierce2 Pigb Pigz Pik3ap1 Pik3r6 Pin1 Pip5k1b Pitpnc1
Pitx1 Pitx3 Pknox2 Pkp4 Plagl1 Plb1 Plcb2 Plch1 Plcxd3 Pld5 Plekha2 Plekha8 Plekhg3 Plk5 Plppr5 Pmaip1 Pnkp Poc1b Podxl Pole2 Pole4 Poln Polr3e Pom121l2 Pop4
Popdc3 Pou2f2 Pou3f2 Pou3f3 Pou4f1 Pou4f2 Pou4f3 Ppa2 Ppfia2 Pphln1 Ppm1h Ppp1r1c Ppp1r3g Ppp1r42 Ppp2r2d Ppp3cb Ppp3r1 Ppp6r3 Ppwd1 Pramel15 Prdm1 Prdm12 Prdm13 Prdm14 Prdm15
Prdm16 Prdm6 Prdm8 Prdx5 Prex1 Prex2 Prkacb Prkce Prkcz Prkd3 Prlr Prob1 Prok2 Prox1 Prpf38b Prr23a1 Prr5l Prrt1b Prss12 Prss16 Prtg Prune1 Psd4 Psmd5 Pstpip2
Pten Ptgdr Ptpn21 Ptpn22 Ptpn5 Ptprr Ptpru Ptprz1 Ptx3 Pwwp3b Rab12 Rab15 Rad51ap2 Radx Raet1e Rasa3 Rasal2 Rasef Rasgrf1 Rasl10a Rax Rbks Rbm19 Rbm20 Rbm43
Rbm45 Rbp4 Rbpms Rc3h1 Rcan2 Rcbtb2 Reg4 Rep15 Rfx3 Rfx4 Rgs10 Rgs16 Rgs18 Rgs20 Rgs22 Rgs3 Rgs6 Rgs7bp Rhbg Rheb Rimklb Rint1 Ripk4 Ripply2 Ripply3
Rln3 Rnase4 Rnd3 Rnf125 Rnf144b Rnf220 Robo3 Robo4 Rpl10 Rpl38 Rpp25 Rps6ka6 Rsbn1l Rspo1 Rspo2 Rspo3 Rsrc1 Rtl4 Rtl8b Rtl9 Rtn1 Rtraf Runx1t1 Runx2 Runx3
Rwdd2a Sall2 Sall3 Sall4 Samsn1 Sardh Sarm1 Satb1 Satb2 Sbf2 Sbspon Sccpdh Scgb2b26 Scin Scmh1 Scn1a Scn9a Scube2 Scube3 Sec23a Sec61a2 Sec61g Secisbp2 Sel1l3 Sell
Sema3a Sema3g Septin14 Sfi1 Sfmbt1 Sfmbt2 Sgcz Sgip1 Sgk1 Sgk3 Sgms2 Sh2d4a Sh3gl2 Shank2 Shbg Shc4 She Shisa3 Shisa6 Shox2 Shroom3 Sim1 Sim2 Sis Six1
Six2 Six3 Six6 Skida1 Skor1 Slain1 Slamf1 Slc10a4 Slc11a2 Slc16a6 Slc16a9 Slc17a2 Slc18b1 Slc1a1 Slc1a3 Slc22a27 Slc24a4 Slc25a23 Slc26a4 Slc27a2 Slc30a2 Slc30a3 Slc32a1 Slc35a3 Slc35d3
Slc35f4 Slc39a8 Slc43a1 Slc45a1 Slc4a10 Slc6a17 Slc6a2 Slc6a20a Slc6a4 Slc6a5 Slc7a10 Slc7a15 Slc7a7 Slc7a8 Slc9a2 Slc9a8 Slco6c1 Slit3 Slitrk4 Slitrk5 Smad7 Smad9 Smarcal1 Smug1 Snd1
Snf8 Snx10 Snx7 Sobp Socs2 Sos2 Sowahd Sox17 Sox6 Sox7 Sox9 Sp3 Sp5 Sp6 Sp8 Sp9 Spata18 Spata3 Spatc1 Spef2 Speg Sphk1 Spindoc Spon1 Sptbn1
Sqor Srgn Sri Ssr2 Sstr1 St18 St3gal4 St3gal6 St6gal1 St6gal2 St6galnac2 St6galnac6 St8sia2 St8sia4 Stac Stag3 Stard13 Stau2 Stc1 Stk32a Stk32b Stra6 Stx3 Sulf2 Supt3
Sv2b Swt1 Sybu Sycp2l Sympk Syndig1 Sypl2 Syt10 Syt12 Syt16 T Tac1 Tal1 Tardbp Tbc1d14 Tbc1d8b Tbcel Tbr1 Tbrg4 Tbx1 Tbx15 Tbx18 Tbx2 Tbx3 Tbx4
Tbx5 Tcea3 Tcf21 Tcf4 Tcf7 Tcf7l2 Tcte2 Tdrd1 Tdrd5 Tenm2 Tesc Tex12 Tex14 Tex30 Tfap2b Tfap2c Tfdp2 Tfrc Tgds Tgfb2 Tgif1 Tgm3 Them7 Thnsl1 Thpo
Thra Thsd4 Thsd7a Thsd7b Tia1 Tifa Timp4 Tjp2 Tlcd4 Tle2 Tlk2 Tlr2 Tlx2 Tlx3 Tm2d2 Tm4sf5 Tmc5 Tmcc3 Tmco4 Tmed3 Tmeff2 Tmem163 Tmem178 Tmem196 Tmem201
Tmem214 Tmem215 Tmem236 Tmem242 Tmem266 Tmem271rt Tmem275 Tmem47 Tmem88 Tmtc1 Tmub2 Tnfaip6 Tnfrsf9 Tnrc18 Tns3 Tor3a Tox Tox2 Tpbg Tpr Traj45 Traj46 Tril Trim14 Trim17
Trim2 Trim28 Trim29 Trim34a Trim36 Trim67 Trim71 Trit1 Trmt112 Trmt9b Trp53i13 Trp73 Trpc4 Trpc5 Trpm2 Trpm5 Trpm8 Trps1 Tsga13 Tshz1 Tshz2 Tspan12 Tsr1 Ttc14 Ttc39b
Txlng Txndc15 Tymp Tyrobp U2surp Uba2 Ube2e2 Ube2h Ucp1 Uhmk1 Unc5c Unc80 Uncx Upb1 Upp1 Usp28 Usp35 Usp4 Usp44 Usp49 Vax1 Vax2 Vcam1 Vdac2 Virma
Vmn1r217 Vmn1r30 Vmn1r45 Vps4a Vrtn Vsig10 Vstm2a Vstm2b Vsx2 Vwa3b Vwa5b2 Vwc2 Wif1 Wipf1 Wiz Wnk2 Wnt11 Wnt2 Wnt5a Wnt6 Wnt7b Wrap73 Yap1 Yeats2 Ythdc2
Zar1 Zbed3 Zbtb20 Zbtb8b Zcwpw1 Zdbf2 Zdhhc17 Zeb1 Zeb2 Zfhx3 Zfhx4 Zfp142 Zfp202 Zfp395 Zfp423 Zfp429 Zfp536 Zfp57 Zfp608 Zfp623 Zfp706 Zfp735 Zfp770 Zfp777 Zfp800
Zfp804a Zfp872 Zfp91 Zfp946 Zfp951 Zfp975 Zfpm2 Zfyve16 Zic1 Zic3 Zic4 Zic5 Zmat1 Zmym4 Zmynd11 Zpbp2 Zpr1 Zswim5 Zwint Zyg11a
